Phenotype: utilization of carbon source: decreased (tetradecanoic acid)
Species: Saccharomyces cerevisiae S288C
Database: Saccharomyces Genome Database phenotype annotations
Parent terms: is a utilization of carbon source: decreased

Genes whose perturbation gives this phenotype (1):
- PEX3 (Pex3p): reduction of function, classical genetics, YPBM, impaired growth on myristic acid-containing YPBM plates PMID:42054201
